Organism: Homo sapiens
Source: Harmonizome dataset GAD Gene-Disease Associations
Set type: disease
Association: gene-disease associations curated from genetic association studies
Measurement: genetic association by data aggregation from genome-wide association and other genetic association studies

Genes (18):
IL4, IL6, MBL2, IL10, VDR, FCGR3B, TNF, IL1A, FCGR3A, FCGR2C, IL1B, LTA, CD14, ESR2, ESR1, FCGR2B, MMP1, FCGR2A

Gene set: chronic periodontitis
